mitotic cohesin complex
Drosophila melanogaster, FlyBase phenotype annotations (phenotypic class, or the anatomical structure affected)

Genes whose perturbation gives this phenotype (1):
- pds5 (precocious dissociation of sisters 5): pds5<e3> PMID:16207752; pds5<e6> PMID:16207752
